NHLH2 human tf ARCHS4 coexpression
Homo sapiens, Enrichr library ARCHS4 TFs Coexp

Set type: genes whose expression correlates most with the named gene across public RNA-seq samples
Resource: http://amp.pharm.mssm.edu/archs4

Genes (299):
TMSB15A, DAAM1, RAB33A, STMN1, POU3F4, NNAT, MUM1, TUBB2B, SRGAP1, CEP170, FAM241B, EPHB2, MAB21L1, SOX11, ARK2C, FIMP1, STMN2, ZNF677, CHD7, FOXP2, ENC1, KIAA0408, DNAAF9, NOVA2, KLHL35,
NEUROD4, SRP14, MLLT11, DDAH2, GAL3ST4, IFTAP, CELF4, BARHL1, AC008686.1, SMPD3, CTD-2528L19.3, TMEM121B, UBTD2, MARCKSL1, DISP2, EBF2, RP11-196I18.3, RP13-15M17.1, CTNND2, PCDH8, SSBP3, ARHGAP20, NKAIN4, MAP2, RPL18AP2,
SBK1, DNER, KMO, AUTS2, TMEM169, LHX5, NMNAT2, CCNI, GNG3, TMSB15B, LRRC55, ZNF536, BANF2, RP3-403A15.5, MOV10L1, NHLH1, DMRTA2, ZFHX4, MAP6, PAK5, NOL4L, NKAIN3, NEFM, VANGL2, TIPE3,
PTPRO, FZD3, SHISA6, SNRNP35, PGBD5, MAP3K13, CACNA2D1, IGSF21, DRD2, ZC2HC1A, RGMB, IGFBPL1, RP11-331F4.1, MTUS2, SOX4, GABRB3, ST18, AC006335.11, ZNF793, UCHL1, PRR27, LRRC49, FOXA2, CELF5, HECW1,
NEFL, DACH1, RAP2A, CH17-12M21.1, RUFY2, SMIM8, RP11-722G7.1, EN2, TUBA1A, CSRNP3, GDPD1, DPYSL5, RPL34P34, EPC1, NRN1, IRGQ, AF111168.1, AP004290.1, SMIM18, TRIM36, CDK5R1, RSF1, NR2F1, CTNNA2, RP11-382A20.3,
SETBP1, LRCH3, TTC3, CAMKV, CNTN2, FAM204A, DUSP8, EBF3, RPS6P7, GFOD2, ST6GAL2, TMEM200B, EFS, CCDC88A, KCNMB3P1, ZFTA, H3-3A, FMN2, GMCL2, PTTG1P1, SLC17A6, GPC2, SCRT1, AC011530.4, B3GALNT1,
FAM229B, SVOP, SCHIP1, PGM2L1, NOVA1, GSTA4, RP5-1118D24.2, CNR1, SOBP, DRAXIN, DPYSL3, ANKS1B, KIF3A, EBF1, ZNF618, GDAP1L1, PSD2, TUBB3, CTD-2555K7.1, MYT1L, POU3F3, KLC1, EN1, ATF4P4, TAGLN3,
TMSB10, RUNX1T1, ODF2L, MAP1B, SNRPGP5, NCAM1, EIF4A1P5, UNCX, CHRNA7, THAP12P8, GPR62, ZNF602P, ATCAY, TNRC6C, BRSK2, SRRM4, KCNE2, NKX6-1, INA, PCDHB12, GRIK2, RP11-460I13.6, RP11-304C12.4, MSANTD3-TMEFF1, SSTR2,
SLCO5A1, STMN4, ADARB2, RP11-10D7.5, SCN3A, CUX2, UBE2E3, NREP, NSG2, GMNC, FNBP1L, NECAB2, DYNC1LI1, ELAVL3, ELAVL2, NKAIN1, APC2, DCLK1, SRGAP3, RNF5, VPS35P1, PAK3, SNAI1, GPM6A, SEPTIN3,
PHF21B, RPS20P21, GAP43, BASP1, DCC, KIF5C, DPYSL2, TH, GREM2, DCLK2, ACVR2B, ROBO3, RUNDC3B, RTN4, STOX2, ELAVL4, DEGS2, INSM1, MAPK8, GTF2IP1, PRDM12, CTD-2014N11.1, MYT1, PBX1, SNN,
KIF21A, RBFOX2, KIDINS220, FAM161B, KIAA1549, JPT1, PAFAH1B3, TCEAL7, P2RX3, PCBP4, RP11-697E2.7, TMEM163, UBE2QL1, PIGFP1, RPL7P54, RSRC2, POU3F2, TUBB, H2BW2, AC009362.2, EPM2AIP1, DISP3, ATAT1, CTB-167G5.6, POU4F1,
MINDY2, PCDHB13, GBX2, CADPS, ZNF532, MSANTD2, SCRT2, RUFY3, CDKN1C, SRRM3, SLIT1, LHX9, FNDC5, THSD7A, EAPP, AKAP9, DCX, FAM197Y6, LIN7A, RP11-144C15.2, OPN3, GNAZ, EIF3FP1, CRMP1
